# Fanconi renotubular syndrome 4 with maturity-onset diabetes of the young

Organism: Homo sapiens
Source: GenCC gene-disease validity submissions

Genes (1):
- HNF4A (hepatocyte nuclear factor 4 alpha): strong (autosomal dominant, Genomics England PanelApp); strong (autosomal dominant, G2P) PMID:24285859; strong (autosomal dominant, PanelApp Australia) PMID:22802087 PMID:24285859

Identifier: MONDO:0014458
